Organism: Homo sapiens
Source: GTRD 20.06 (part 2 of 2)
Method: at least one ChIP-seq meta-cluster of the factor in the promoter, -1000 to +100 bp from the transcription start site

Bound genes, continued:
MGME1 EXOSC1 POLA1 ENSG00000259375 ZNF391 IPPK AL138966.2 NHLRC3 CEP44 TBL1X FBXO16 GOLPH3 CDK12 UQCRC2 TGFBR3 RABIF CALM2 SLC28A2-AS1 RNVU1-14 AL133410.1 PHEX-AS1 KLHL8 IKZF5 NBAS SHQ1
ATP6V1D CHRM3-AS2 GSTK1 NUP210L ENSG00000214549 VPS16 LINC02912 PARS2 COX10 ENSG00000267561 RN7SL144P NFATC2 LRRC31 HBS1L AMPD3 FAM227B GSTCD WDR62 C2CD3 MIR8074 ENSG00000252787 GRAP2 IPO7 NEDD4L RFX4
PASK STT3A ATP6V0D1 ENSG00000224896 TWSG1-DT ENSG00000275294 FSIP1 ELMOD2 ZNF175 DUT GRAMD2B FNDC1-IT1 VWA2 ENSG00000244560 LINC01116 INTS3 RNU2-5P AC090181.2 LINC01549 LTF LCP1 UBL7 IMPA1 SLC25A3 ENSG00000231409
TMEM100 ENSG00000258251 PDCL3 TRD-AS1 ENSG00000253512 NRXN1 VCAM1 AC005920.1 TMEM144 PRKAB1 ENSG00000272146 TP53I11 TBX3 UBE2Z CDC40 PRAME KDM4B AL133304.1 ZNF181 SLC35F5 PARAIL ITFG2-AS1 VPS13B PDCD6IPP2 FAM111B
YTHDC1 CCDC117 SCUBE2 CSDE1 SIRT1 METRNL DUSP10 EPS15-AS1 BUD13 HNRNPL ATP5MF GOSR2 ENSG00000272721 COG3 RPL21P67 UQCC1 ENSG00000265818 HMGCR RAD50 NME6 CS AC008269.1 FAT3 STX19 VPS51
ZNF672 MIR4256 DEFB132 CDCA2 SLC22A5 ENSG00000233203 GPLD1 EPN2 OSER1-DT TADA1 USPL1 FBXW7 SLC22A11 CDC25A PLPP5 AL157938.2 NBR1 AC020661.4 GPR137 MIR6514 ENSG00000233098 GOLPH3L HTR4 OSBPL8 ZNF547
TP53TG5 PDGFB FEM1A ECT2 PON1 ELF2 MCM8-AS1 STYXL2 WDR64 NDUFA12 GNL3 DCLRE1C RNU7-57P HOXA9 ENSG00000227179 SNORD101 TSNAX-DISC1 AFG1L ENSG00000279329 EIF1AD CHD1L CHD3 ENSG00000251583 SEC22B RPS24P12
MYLK HMGB1 GNPDA1 INTS1 DDX1 MITD1 SLC49A3 TMEM167B ENSG00000224505 CBFA2T2 ENSG00000255819 SLC20A2 RPL21P116 ENSG00000229715 FAM81A OGT MIR361 ENSG00000236474 RANBP1 H2BC5 SYBU ENSG00000237553 SPAM1 ENSG00000180867 AL022310.1
STX18 PPRC1 FDXR MB ENSG00000232059 ZFAND1 ENSG00000184220 ENSG00000251003 LPAR6 ADPRHL1 CDCA3 C1orf141 CSGALNACT1-AS1 AC131254.2 VPS35L ENSG00000227775 RNA5SP456 RPS6 ANKHD1-EIF4EBP3 G3BP2 EP300 SETD5 ALG2 TMEM245 PLEKHB1
NDUFB7 STAU1 LOC102546299 RBM25 XKR9 KRTAP3-3 DHX38 MIR4661 VARS2 CLPB RPS25 PCNX2 TPD52L2 TMEM69 OCIAD2 IL5 IQANK1 NUP85 NDUFA13 CIAO3 ZNF677 POLR2I CENPF MPC2 SART3
FGD4 SLC35F2 ENSG00000254732 EML6 CCDC57 ASXL1 ASAH1 LIN37 ANK3 CEP20 AC093627.7 RPL17P29 ODAM PPP6R1 ESRP2 EVI2B ENSG00000233255 KPNB1 IMPACT ACSM1 ENSG00000225711 MFSD6 RPRD1B ATP8B1-AS1 LINC01168
PFAS CDK11A RPF1 ENSG00000273623 MED12L ITGB1 TWF1 LPIN1 HSPE1-MOB4 RSPH4A SRSF10 ENSG00000116652 RSRC2 ENSG00000280347 AP3M1 H2AC17 GREB1 AC006159.2 MARVELD2 PHYHD1 ZGPAT MRPL22 MAP4K5 MAMDC2 MS4A18
ENSG00000145075 ENSG00000245750 RNU6-864P DUSP6 SMG8 JAKMIP1 ATP8B4 ITGB3BP PJVK HCFC2 AC034102.3 EIF3F MSH3 TOMM5 MRPL9 COBLL1 AC027018.1 PIK3CA SMARCE1 AL392172.1 GRHL2 ENSG00000278992 CTNNB1 SCG5 AC009229.2
LYSMD1 EGF MAGOH-DT NAXD SHPRH EEF1A1P4 TXK FARSB DNAAF19 F11R ARF3 OR2I1 ENSG00000270269 ARPP19 ENSG00000256155 ENSG00000231170 TMOD3 ENSG00000257169 POLR2E TMA16 GGA3 LINC00160 LINC01978 FAM133B WEE2-AS1
STARD7 TFF3 EHBP1 AL022318.1 NDUFAF5 KRABD3 TPH2 ARL14EP GNA14 ST8SIA6-AS1 TSC1 SC5D PSCA CCDC93 SDK2 B4GALT4 HOPX KDM6A NRP1 LINC01972 ENSG00000249494 AC243965.2 TRAPPC11 NIPAL2 HTD2
NUFIP2 ENSG00000244879 PDE6C ADGRF5 PPP1R7 ENSG00000166272 SMOX PTPRM NCSTN AC119677.1 WAC FAM149B1 CXCL13 LOC101928894 CDKL3 LINC03107 MARCHF6 ABR ENSG00000228209 NUP205 CABLES1 ABCA11P FYN DNMBP-AS1 PRSS23
AZIN1 AEBP2 ZNF383 RHOH NLK ZXDC TIMM17A EIF2B4 NMD3 CREB5 LINC00261 PCED1A CHD8 PSTK ANP32E BCAR3 ARF4 ARHGEF38 PIKFYVE CNIH1 AC067747.1 SLC2A5 KDM5B HSP90B1 GRB2
LINC01275 TRGV11 WEE1 RYK LOC100421622 H3C12 LNPEP SCOC PAFAH2 LONRF1 NDUFA10 EBAG9 AGXT ENSG00000279123 RNFT2 KRTAP20-4 ENSG00000272677 FAM174B BATF RWDD4 CLVS1 LINC02465 ENSG00000240790 NVL PRR11
LINC02985 AIFM1 GABPA SLC22A24 INTS5 GORASP2 TBC1D31 ENSG00000255369 IMPDH1 TULP3 ENSG00000279322 SLC33A1 ENSG00000260219 RBM6 STRIP1 AOPEP ZNF17 MRFAP1L2 LINC02518 AC068790.7 STX18-AS1 RNU7-65P ADIPOQ LTBP1 COPB1
ENSG00000261265 RANBP2 ERO1A SCAP SNORA21 SLC45A4 PALB2 YIPF5 ZBTB20-AS1 CSNK1G1 AL035416.1 ENSG00000229666 PRM3 ENSG00000163156 PFDN6 ACTR1A ENSG00000248222 ADD3 LOC105374235 AMTN TSACC R3HDM2-DT TMC1 TRIM29 SNX5
EEIG2 EXOSC5 U2SURP LINC02889 ACAD8 ZMYND8 REV3L ITPRID2 PGC MAP2K5 FITM2 KRTAP13-5P HOXA-AS3 ACP3 MTMR11 DYNC1LI2-DT WDR44 AC090503.2 ITGB1BP1 ENSG00000280453 ARHGAP42 ENSG00000260899 CRYAB MRPS14 VPS13D
ZBTB40 LOC124903420 LINC00161 TMEM170A ELOVL6 COPS4 ENSG00000182621 AC027335.1 LOC124901990 SMAD3-AS1 AC127521.1 RNU6-2 VCPIP1 CDK19 ATN1 TRIM3 SSBP2 CSAD KBTBD11-OT1 TNKS TVP23B EPB41L4A AGFG1 LINC01074 VIRMA
PHKB ENSG00000229447 MYO19 GRWD1 CCDC17 ENSG00000159216 AL136115.1 ZDHHC12 DDB2 ENSG00000255730 CCDC107 THADA AC124944.1 HDGF LINC02863 UBR1 LINC03146 IPO4 UGT2B17 ALKBH3 LMO7 MYO1E MGST3 MED30 MYBPHL
ZNF219 ADGRF3 PCDH1 PYGL TRIB1 PDE9A NDUFA5 AC104461.1 PSME3IP1 AC022509.4 ADK PRRC2C RPL35A RAB30-DT ENSG00000248350 SNX1 MIR4515 ENSG00000256083 SKIC3 AC003991.1 RNF111 MED19 RNA5SP21 AC008764.5 ENSG00000280232
MBP SLC12A6 ENSG00000115239 ENSG00000133961 IQCH-AS1 THOC7 ZNF134 RBBP8NL COL4A6 SQSTM1 VWA8 RPL23 LAMA3 ENSG00000224614 NUP88 ENSG00000253801 LOC100996660 SMARCAD1-DT GHRHR SNORA17A AHR AP001063.1 RAD52 AC005921.2 MDH2
SNORD118 ENSG00000233509 ZNF443 RNU6-673P PDE4D SYNE2 MKI67 PGAP3 FDPSP6 SNRPD3 DPH6 ENSG00000256206 ENSG00000237021 PIH1D1 CCT7 NDUFB5 ULK4 TCEANC2 CREB3L2 HIBCH SEC31A MDH1B ATP8B1 CCNK WBP2
PART1 AC097641.2 LOC646012 LUC7L2 ZNF345 SPESP1 IFI6 CIT CHERP ZNF252P KIF2C DLST IWS1 NFIC FYRD1 ZSCAN20 EMSY GIT2 GRK4 CLN5 ENSG00000257847 LOC124904802 AC009126.1 AC009309.1 MANSC1
VTA1 DDX19A-DT PPARD TMX2 ELL3 OSCAR SLC35D4 ZBTB10 ENSG00000249599 ENSG00000241143 VIRMA-DT ANO10 IRF6 BLVRB CLSTN2 NFYA AURKA TNFAIP1 LINC01278 TMEM9 C5orf34 AC008601.1 CGRRF1 C9orf72 COX11
ENSG00000279069 CLDN4 RN7SL494P ATR SFI1 SF3A3 MRPL34 FBXL19 C2orf42 MAP3K13 RNU6ATAC42P SORBS3 BIRC6 TTC5 LOC100533631 RNF38 AC007029.1 MIMS1 DLG1 ENSG00000273345 ZNF444 PLD1 PROSER2 TUT7 ATXN7L1
STON2 PDE11A BSCL2 MPP1 WDR3 MAVS THAP2 BCL6 ENSG00000248766 ENSG00000177337 ANP32A ENSG00000229016 MAST4 AC080013.3 LOC100128770 ENAH ZDHHC1 ENSG00000258650 CCDC66 MPZL1 RAB35 AC008438.2 PRKCD NUP54 MICAL2
PLEKHA4 SCAF11 CRYGEP POLR2L FAM135A VDAC2 HTRA2 PARVG PATL2 PDCD7 NFE2L1-DT LNCMB1 TEX36 GPATCH2L CCNB1IP1 PTPRK EXOSC8 AL121790.2 NOL11 RNA5SP442 AC096745.2 CTIF S100A11 MPHOSPH9 RPP14
EED H2AC21 GPAT4 ENTPD1-AS1 DCTN2 AP4E1 DEGS1 TBC1D9 COX7A2 EYA1 DENND5A ENSG00000272407 SMAD6 TIGD6 ENSG00000224080 WWOX ADGRG7 CCDC198 ENSG00000261886 TNS2 HMOX2 PRIM2 MRPS2 SYT11 ENSG00000279218
LOC101927687 HEXIM1 MKLN1 ENSG00000230530 C8orf44 RPTOR NUP98 AC007620.2 ENSG00000258957 DGKI ETV6 SMG7-AS1 RNY3P7 PANK1 ACNATP MAP3K9 EPHA6 CENPL ENSG00000249956 CANT1 AC090260.1 ENSG00000253861 AL034349.1 LRCH4 SETDB2
TMEM207 GTPBP3 LRRC36 GNPTAB TFB2M BAIAP2 ENSG00000275634 INTS7 ZFC3H1 RPUSD2 DCPH1 TBC1D8 TTC6 TCOF1 ENSG00000214439 HSD11B1L AL121768.1 CUZD1 AC091179.1 MCCC1 CAMSAP2 ENSG00000188365 NUDT13 POLR3F CCDC163
MIR5087 MVB12B GABRE ANKH HS1BP3 KIFBP PFKFB2 OGA MGP APBB3 PNLIPRP3 ZNF549 XPC TMPRSS13 CEMIP2 SELENOF LOC100505774 GCG HDAC4 CCSER2 SLC30A10 RNU6-563P AP1G1 ZNF668 GALNT12
POLR2M ESF1 AL353708.3 GBA1 ENSG00000273586 NRIP3-DT DNAJB4 FGFR3P4 ZNF346 ENSG00000254583 TDP1 AC020978.5 EVA1C KCTD16 TIPARP TDRKH-AS1 FNDC3B EIF3E PHF12 DLG2 PXMP2 ENSG00000266904 AC243960.3 KCND2 CSTPP1
ENSG00000279346 KIF18A ZNF540 SF3B5 SCP2 IGF1R ATF7IP ENSG00000255508 EFTUD2 DHFR FCHO2 LINC02482 DNAH11 IPMK ENSG00000283485 ENSG00000213025 ZCCHC8 DICER1 RBM5 PIERCE1 CORO2A BLTP3B ENSG00000272438 ENSG00000240777 TUT1
KLHDC10 CPAP RBM4 RNU6-952P CHRM1-AS1 BLCAP DTWD1 SNHG20 ENSG00000283000 ZFYVE19 AC093620.1 BASP1 LOC124902062 ANAPC2 NUP155 SLC7A8 TMEM86A TAF1 SLC60A1 LINC00852 C2CD2 HSD3B1 ENSG00000263809 CHCHD2 MARCHF7
FBXL17 RABGGTB ERP44 NOSTRIN FEZ2 LNCOG ATP5MC3 GASK1B ECH1 NHEJ1 OAZ3 ELOF1 KIF22 EIF4ENIF1 TTC3 SLC9A1 MFSD2A CCDC171 RNF10 RN7SL496P GTPBP1 SALL4 AC104123.1 ULK2 SNORA17B
ENSG00000260782 ENSG00000227036 DLGAP4 GALK2 TIMM8B RNA5SP371 MMAB KMT2C H2BC17 EFR3B AKAP11 CLDN3 TSEN2 PLA2G4B AC067751.1 PTPRF APEX1 CRADD UBL7-DT RPGRIP1 TARS1 NORAD NSD2 SRSF1 ZNF687-AS1
PKP1 LRIG2 AC127002.2 DNAH5 RNU4-86P SLIRP FASTKD5 RFT1 ITGA11 RNF43 ZNF22-AS1 NHSL1 MAB21L3 TRGJP RNF128 REEP3 CZIB-DT ARPC3 MAP3K20 SLITRK6 LOC105374088 HABP2 AL049794.2 ENSG00000253552 EMC7
ATP2B4 IFI44L NDRG1 UTS2B CLCN3 PURB CRACDL LINC01431 ENSG00000232212 TOGARAM1 AL133467.2 CITED4 ARL14EPP1 MIR4455 CERS6-AS1 EIF2B5 ANKRD11 ENSG00000234076 ZNF280D RBL2 PLEKHG7 C6orf120 ZNF337-AS1 PRADC1 PTGS2
ATRX ZNF341-AS1 NUCB2 BTG3-AS1 RABEP2 YIF1B ENSG00000266086 XTBD1 SLC4A8 ZNF136 RBBP5 DNAJC25-GNG10 TP53RK ERAP1 PPP2R5C NINL AC092119.2 SSR4P1 RHOBTB2 ENSG00000248993 LRRC40 MIR3199-1 UNC80 AL731577.1 UBE2F-SCLY
TCERG1 EEF1A1P23 FEZF1 GRAMD1C AL355303.1 PPIL3 LIN7C RN7SL342P ROR1-AS1 FOXN3 KIFC1 PRPF6 PSMF1 SNORD13 RN7SL382P WWP1 NPLOC4 RN7SKP38 LINC00940 ROR1 FBXL20 CSTF3-DT ENSG00000258565 DNAI7 UGT2B7
ARHGEF26 NRDC LRRC4C POLL ENSG00000276418 DPCD ENSG00000197912 LINC02293 COLCA1 UGT2B10 RAD51B INTS4 YAP1-DT ODR4 SNHG32 JMJD1C TRMT10C STARD13 AHCYL2 FRRS1 TSPEAR-AS1 AC243773.2 C19orf38 RSRC1 DDX46
TFAP2A GPATCH4 KRTAP9-6 POLR2G TSPAN1 YARS2 MFAP1 ENSG00000245910 GLYATL1-AS1 CSTF1 PLSCR1 LEPR RFC5 ENSG00000231102 SMG5 CEP192 SEMA4B MPLKIP OSBPL3 SMAD1-AS2 CITED2 EFCAB7 PPP4R3B-DT WDR70 TRPM4
AC135048.2 DEPDC1-AS1 SCLY MEA1 BICDL2 RN7SL127P IRAK4 RPN1 KPNB1-DT CHKA SNORA13 AC025437.5 ME2 APC ADAT3 AL499627.1 RDX EXOSC3 ACP2 ENSG00000258325 ENSG00000231648 NMNAT1 ABCC11 SNORD71 DHFR2
PPP6R3 CEP104 WFDC10B PPP1R35 XXYLT1 TOMM40 SLC25A37 TRAPPC4 PRDM10 EMC4 NAA40 TRAPPC8 AC104640.1 S100A9 C9orf152 UPF2 RPS23 FUT8 KDM5A DNAJC5B ICE1 RPPH1 RNF115 TEX26 TSTD3
SHC1 MCTP2 BDP1 CTBP1-AS UGT2B28 AL135902.2 TRAPPC9 BLMH AL122010.1 IMMT ENSG00000224482 VAMP7 POLR3B LARP4 SECISBP2L ZFYVE26 SNRPE CREG2 FBXO8 SPATA20 PTPRZ1 ENSG00000257303 ALDH3B2 GLS SRP72P2
ENSG00000237170 NDUFB2 HCG15 KNTC1 APBB2 BDH2 PEX2 SPATA18 ENSG00000279264 CCNT1 LOC105374655 RTRAF HSD52 TSNAXIP1 ENO1 ENSG00000267002 ENSG00000255292 ENSG00000272662 NFKBIZ RGMB WNK1 PSMD1 PARL GPBP1L1 C1orf21
TMTC2 AC245014.3 ADAM15 SAE1 ZNF581 ZFPM2 AGL C2CD5 ENSG00000250522 SNORA74A CGGBP1 XDH ENSG00000225728 AL157392.5 LRRC58 HSBP1L1 FMN1 PLAT STING1 STK4 ENSG00000268744 SH2D4A GBP2 DDX19A VPS29
FGF9 MTMR9 AL139412.1 TMCO6 USP25 KRABD2 MRTFB ARPC2 IPO13 AL031274.1 SPTBN4 PDCD6IPP1 ENSG00000261487 ENSG00000273154 RPS7 EXPH5 APOD KLK2 ENSG00000227028 FASTKD1 APBB1 AC008268.1 ENSG00000276185 ENSG00000248903 AL034374.1
AC012409.1 CAB39L CKS1B WIPF2 EDEM2 PHF8 SUOX THAP1 FYCO1 SDHAF3 LINC02288 ENSG00000273009 MCF2L PPP1R12B ENSG00000227702 BAD ADARB1 AC114956.3 RASGRP3 NCOR2 OSBPL6 TBC1D23 SZRD1 CACNA2D4 LAMTOR5-AS1
RNF6 OAS1 AP001267.1 LMF1 ENPP3 ENSG00000236643 ENSG00000272822 AP002893.1 FOXB1 VPS50 NGDN CHRM3 SUCLG1 CCDC6 POLR2B BCL7C ANKUB1 NOTCH1 ENSG00000270997 CFAP90 LARS1 TTC1 ADAM9 TMEM267 TYW2
AC062004.1 NF2 YAP1 RASGEF1B CMTR1 DPH6-DT TMEM91 ZNF106 SNHG17 RBMX2P1 CLDN7 ENSG00000236352 ACAD11 AL157937.1 DHX36 TIMM9 XAGE5 ROS1 UBOX5 NDUFC1 CDIPT GRK6 MMP2 ENSG00000248121 PKP4-AS1
LOC102723878 METTL2A ANKRD17 ZCCHC14 POLR1F APOF PRMT7 DYRK4 LAT2 KLHDC3 OVOS2P AC009961.1 AC010273.3 LZIC AGAP3 SHISA5 ZFYVE21 DYNC1LI2 PTPN14 GIHCG ZC3H7A FBXO24 ASS1P3 GP2 ENSG00000279166
BECN1 FOXJ3 HECTD3 PROSER3 MTOR ISX LOC105371757 PDSS2 SRI RUSC1 IKBKB CUEDC2 ENSG00000278382 LIMA1 DCLRE1B SREBF1 TRAPPC2B AC007491.1 ARAP2 ZNF56P METAP2 TMEM161B-DT AL731684.1 DUS3L PUM2
PTDSS1 KRT18 LINC01435 GSE1 MARCKSL1 PDCD6 HSPB1 OSBPL10 INTS8 LINC02532 C10orf88 STK40 LOC105377329 NSUN2 CMC2 EGLN2 MTRF1L HMCN1 GBE1 INTS11 ARMC3 SLC25A6P6 RPLP0P10 NLGN1 FBXW11
ENSG00000268163 NFYC ENSG00000279836 SELENOH ENSG00000280138 MTR SPRING1 LINC02791 FOXA1 UTY NEUROD4 CDK5RAP1 YJU2B ENSG00000215492 RN7SKP68 CREBZF NCDN ENSG00000181227 ATG7 BKGD MRPS6 FADS2 DIO2 KRT80 UQCRQ
BCAS3 C17orf67 LMAN2 LOC105375743 ALDH1A3 MIR1273C WDR74 ZFAND6 RAPGEF6 FBXO38 PPP2R5B TLE3 KCNIP2-AS1 TRIM41 RAB10 SPON2 STARD3 EFHC1 SSTR5-AS1 ENSG00000256407 ZNF706 ENSG00000279752 LINC01482 AC025766.1 ENSG00000253086
AIF1 ENSG00000230061 MKRN1 KPNA6 TMEM201 SEC11C CDIPTOSP FFAR3 DNAJC2 AC092171.4 ENSG00000230980 RNU6-806P PPP1R12C NFXL1 SCO1 BANF1 MGRN1 MRPL47 ENSG00000262879 TDRKH DAAM1 MIR4674 TMEM259 TBCB MAN2A2
EHMT1 TM4SF4 ENSG00000126861 ENSG00000225067 SRSF5 RNU6-1144P GCNT3 POMP TSPEAR EFCAB14 NFE2L1 IL22RA2 TMEM94 C6orf52 FOXP1 DDX49 MIR629 ACADVL DPP8 FAM13A GDE1 HS2ST1 CCDC192 NWD1 AL355076.2
KLC1 RNA5SP324 ABCC4 COPS2 LRP10 ENSG00000245904 PHAX SPRED1 SEC22C ALPK1 EML1 ENSG00000186448 VLDLR-AS1 CCZ1B SPICP4 RPL7 ZFYVE27 MNS1 NME7 SLC39A9 YOD1 SNAPC1 BCL2L2 ENSG00000257848 LINC01944
HELZ ERH NACA B2M ENSG00000179420 NSMCE2 APTX CZIB CLDN10 RPL7P7 RALYL EEA1 SNHG7 SND1 ENSG00000270861 HOXC4 BUB1B DNASE2B PRKAB2 BRAP ENSG00000238150 LDLRAD4 BMS1 SUPV3L1 PLEC
FBXL18 ADAMTS18 PSMB6 ENSG00000248740 CDH26 FO393415.3 SPTAN1 PEBP4 ZFYVE1 AC145285.3 DSEL-AS1 NFATC2IP FASTKD4 JAKMIP2 AC005999.1 ENSG00000255059 ENSG00000273654 RNU5D-1 MIR5694 DHRS12 BTBD1 DHX15 PNISR MORC3 COX7B
EMG1-1 ADNP PKIG LINC02845 RPL10A MICAL1 IVL ENSG00000280904 ENSG00000224032 CCDC159 DOCK5 AC055811.3 ASCL4 ZDHHC9 LINC01159 MTX3 TRMT112 BRCA1 CLK3 PIGT CALHM4 TTK MIR5702 ENSG00000248925 MICOS13
FTO SMG7 CCT3 RPS10P8 ENSG00000230593 ACAD10 C13orf46 CYCS HIGD1AP13 COQ3 COIL MTHFD2L FERMT2 UIMC1 ZFP1 ENSG00000226564 AC096920.1 DNAI3 GON4L PDCD6IP AC068295.1 C2orf76 ADSS2 DIS3L MUC15
PSMD8 PIWIL2 ERP29 ELOC BCLAF1 PCLAF AC083880.1 SCAT8 RPLP0 GEMIN6

Factor: NKX3-1 (NK3 homeobox 1)
